Synovial Cyst
Homo sapiens, Enrichr library DisGeNET

Set type: genes associated with a disease
Resource: https://www.disgenet.org

Genes (47):
STMN2, NTF3, IL27, PARP1, SERPINF1, CMKLR1, ELAVL1, DENR, GJB3, CPT1C, DAPK2, PRKCD, CALCA, BAX, CGB5, MTTP, GJD2, RGR, GJB2, ZIC2, CGB8, THY1, RAMP1, KCNK13, CNTF,
VEGFA, TNFSF13B, RDH5, NOS2, RAG1, FN1, HTC2, IDE, OPN4, KDR, LAMA2, CGB3, TAC1, UTRN, PTGS2, DNM1L, AFAP1, MYCN, TRPM8, TRPV1, SART3, MYDGF
